LINC02537
Homo sapiens, Enrichr library lncHUB lncRNA Co-Expression

Set type: genes whose expression correlates most with the named gene across public RNA-seq samples
Resource: https://amp.pharm.mssm.edu/lnchub/

Genes (100):
- ADIG (adipogenin)
- TBC1D22B (TBC1 domain family member 22B)
- KLHL3 (kelch like family member 3)
- RAP1GAP (RAP1 GTPase activating protein)
- OR4F5 (olfactory receptor family 4 subfamily F member 5)
- OXCT1 (3-oxoacid CoA-transferase 1)
- NNT (nicotinamide nucleotide transhydrogenase)
- KRTAP5-8 (keratin associated protein 5-8)
- CLNK (cytokine dependent hematopoietic cell linker)
- VSTM1 (V-set and transmembrane domain containing 1)
- PLCG2 (phospholipase C gamma 2)
- CTSG (cathepsin G)
- UBR2 (ubiquitin protein ligase E3 component n-recognin 2)
- TPO (thyroid peroxidase)
- TAS2R9 (taste 2 receptor member 9)
- RAB44 (RAB44, member RAS oncogene family)
- DMAC2L (distal membrane arm assembly component 2 like)
- DUSP15 (dual specificity phosphatase 15)
- DGKI (diacylglycerol kinase iota)
- CLTCL1 (clathrin heavy chain like 1)
- TFEB (transcription factor EB)
- PXK (PX domain containing serine/threonine kinase like)
- CYTL1 (cytokine like 1)
- MOB1B (MOB kinase activator 1B)
- DIO1 (iodothyronine deiodinase 1)
- SLC25A29 (solute carrier family 25 member 29)
- INPP5J (inositol polyphosphate-5-phosphatase J)
- ERP27 (endoplasmic reticulum protein 27)
- CEBPE (CCAAT enhancer binding protein epsilon)
- OTOS (otospiralin)
- FAM95C (family with sequence similarity 95 member C)
- GPAT3 (glycerol-3-phosphate acyltransferase 3)
- TANGO2 (transport and golgi organization 2 homolog)
- ZFAND3 (zinc finger AN1-type containing 3)
- ZNF439 (zinc finger protein 439)
- TMEM217 (transmembrane protein 217)
- CREBRF (CREB3 regulatory factor)
- RNASE3 (ribonuclease A family member 3)
- OR1L8 (olfactory receptor family 1 subfamily L member 8)
- TMEM171 (transmembrane protein 171)
- RTP2 (receptor transporter protein 2)
- RCAN2 (regulator of calcineurin 2)
- CR1L (complement C3b/C4b receptor 1 like)
- ANKRD18A (ankyrin repeat domain 18A)
- SLC22A15 (solute carrier family 22 member 15)
- PVALB (parvalbumin)
- CLN5 (CLN5 lysosomal BMP synthase)
- SLC16A7 (solute carrier family 16 member 7)
- NALF2 (NALCN channel auxiliary factor 2)
- PRSS57 (serine protease 57)
- FOXI1 (forkhead box I1)
- SLC26A4 (solute carrier family 26 member 4)
- OTUD1 (OTU deubiquitinase 1)
- ATP6AP2 (ATPase H+ transporting accessory protein 2)
- PCBD2 (pterin-4 alpha-carbinolamine dehydratase 2)
- PAX8 (paired box 8)
- DMRT2 (doublesex and mab-3 related transcription factor 2)
- ATP6V1A (ATPase H+ transporting V1 subunit A)
- RFX8 (regulatory factor X8)
- CMTM4 (CKLF like MARVEL transmembrane domain containing 4)
- TRMT9B (tRNA methyltransferase 9B (putative))
- ELANE (elastase, neutrophil expressed)
- SLC26A7 (solute carrier family 26 member 7)
- BSND (barttin CLCNK type accessory subunit beta)
- ATP6V1G3 (ATPase H+ transporting V1 subunit G3)
- THSD7A (thrombospondin type 1 domain containing 7A)
- ATP6V0D2 (ATPase H+ transporting V0 subunit d2)
- FAM186B (family with sequence similarity 186 member B)
- GOLGA8M (golgin A8 family member M)
- SMIM34 (small integral membrane protein 34)
- SMIM5 (small integral membrane protein 5)
- TBC1D14 (TBC1 domain family member 14)
- SCN1B (sodium voltage-gated channel beta subunit 1)
- KATNAL2 (katanin catalytic subunit A1 like 2)
- STAP1 (signal transducing adaptor family member 1)
- PTCHD4 (patched domain containing 4)
- TMEM213 (transmembrane protein 213)
- DGLUCY (D-glutamate cyclase)
- OARD1 (O-acyl-ADP-ribose deacylase 1)
- CDADC1 (cytidine and dCMP deaminase domain containing 1)
- OGDHL (oxoglutarate dehydrogenase L)
- RASGRP2 (RAS guanyl releasing protein 2)
- LRFN2 (leucine rich repeat and fibronectin type III domain containing 2)
- TBC1D1 (TBC1 domain family member 1)
- MOCS1 (molybdenum cofactor synthesis 1)
- HRH4 (histamine receptor H4)
- RSPH6A (radial spoke head 6 homolog A)
- PPARGC1A (PPARG coactivator 1 alpha)
- GPHN (gephyrin)
- ATP6V0A4 (ATPase H+ transporting V0 subunit a4)
- AZU1 (azurocidin 1)
- CST7 (cystatin F)
- TAF8 (TATA-box binding protein associated factor 8)
- LPCAT2 (lysophosphatidylcholine acyltransferase 2)
- SLC4A9 (solute carrier family 4 member 9)
- LOXHD1 (lipoxygenase homology PLAT domains 1)
- LOC107983987 (small integral membrane protein 34B)
- PACRG (parkin coregulated)
- LIN7A (lin-7 cell polarity scaffold A)
- ACSS3 (acyl-CoA synthetase short chain family member 3)
